Organism: Mus musculus
Source: Gene Ontology annotations
Aspect: biological process
Evidence codes: IMP mutant phenotype

Genes annotated directly (2):
- Myh9 (myosin, heavy polypeptide 9, non-muscle): involved in, IMP (has input collagen type I trimer) PMID:23325791
- Gsn (gelsolin): involved in, IMP (has input collagen type I trimer) PMID:23325791

GO term: positive regulation of protein processing in phagocytic vesicle
Any process that activates or increases the frequency, rate or extent of protein processing in phagocytic vesicle.
Identifier: GO:1903923
Synonyms: positive regulation of protein maturation by peptide bond cleavage in phagocytic vesicle; positive regulation of protein maturation by peptide bond cleavage in phagosome; positive regulation of protein maturation by peptide bond hydrolysis in phagocytic vesicle; positive regulation of protein maturation by peptide bond hydrolysis in phagosome; positive regulation of protein processing in phagosome; up regulation of protein maturation by peptide bond cleavage in phagocytic vesicle
Parent terms: is a positive regulation of protein processing; is a regulation of protein processing in phagocytic vesicle
Regulates: positively regulates protein processing in phagocytic vesicle
